carbohydrate storage
Mus musculus, Gene Ontology annotations

The accumulation and maintenance in cells or tissues of carbohydrates, any of a group of organic compounds based of the general formula Cx(H2O)y.

Identifier: GO:0052576
Parent terms: is a carbohydrate localization; is a nutrient storage
Aspect: biological process
Evidence codes: IDA direct assay

Genes annotated directly (1):
- Phlda2 (pleckstrin homology like domain, family A, member 2): acts upstream of or within, IDA PMID:19884348
